# integrator complex

Organism: Canis lupus familiaris
Source: Gene Ontology annotations
Aspect: cellular component
Evidence codes: IBA biological aspect of ancestor; IEA electronic annotation

A protein complex that stably associates with the C-terminus of RNA polymerase II and mediates 3'-end processing of small nuclear RNAs generated by RNA polymerase II.

Genes annotated directly: part of, IEA; IBA (4):
- INTS1 (integrator complex subunit 1)
- INTS5 (integrator complex subunit 5)
- INTS7 (integrator complex subunit 7)
- INTS2 (integrator complex subunit 2)

Genes annotated directly: part of, IEA (12):
- INTS9 (integrator complex subunit 9)
- NIPBL (NIPBL cohesin loading factor)
- INTS10 (integrator complex subunit 10)
- INTS3 (integrator complex subunit 3)
- A0A8I3NHA0
- A0A8I3RYX8
- LOC100685895 (integrator complex subunit 4-like)
- INTS11 (integrator complex subunit 11)
- INTS14 (integrator complex subunit 14)
- PPP2CA (protein phosphatase 2 catalytic subunit alpha)
- INTS6 (integrator complex subunit 6)
- INTS6L (integrator complex subunit 6 like)

Genes annotated directly: part of, IBA; IEA (7):
- A0A8I3N2N4
- A0A8I3N710
- A0A8I3P2I6
- INTS12 (integrator complex subunit 12)
- INTS13 (integrator complex subunit 13)
- INTS15 (integrator complex subunit 15)
- INTS8 (integrator complex subunit 8)

Identifier: GO:0032039
Parent terms: is a nuclear protein-containing complex
